GO term: spliceosomal tri-snRNP complex
Species: Aspergillus nidulans FGSC A4
Database: Gene Ontology annotations
Description: A spliceosomal snRNP complex that is formed by the association of the U4/U6 (or U4atac/U6atac) snRNP with the U5 snRNP.
Identifier: GO:0097526
Parent terms: is a spliceosomal snRNP complex
Child terms with annotated genes: U4/U6 x U5 tri-snRNP complex (22)
Aspect: cellular component
Evidence codes: IBA biological aspect of ancestor

Genes annotated directly: part of, IBA (6):
- LSM4
- ANIA_02105 (mRNA splicing protein SMD1)
- ANIA_00767 (putative small nuclear ribonucleoprotein (LSM7))
- ANIA_01260 (U4/U6-U5 snRNP complex subunit PRP31)
- ANIA_01495 (putative small nuclear ribonucleoprotein SmG)
- ANIA_02007 (putative small nuclear ribonucleoprotein SmD3)

Further genes annotated to more specific terms (17):
ANIA_00632, ANIA_00714, ANIA_00727, ANIA_01319, ANIA_01408, ANIA_01468, ANIA_01802, ANIA_01992, ANIA_02848, ANIA_06735, ANIA_07447, ANIA_10561, ANIA_10719, ANIA_10963, ANIA_10966, LSM3, LSM5
